# ZBED6 (zinc finger BED-type containing 6)

Organism: Homo sapiens
Source: ChEA3 tissue library, adipose
Content: genes co-expressed with the factor in samples of this tissue

Co-expressed genes (300):
BIRC6, KDM5A, CPLANE1, KIAA0825, ERCC6L2, ZNF81, MED13, CEP350, OTULIN, USP34, NBEAL1, USP9X, ZNF407, ZNF484, NF1, TMPPE, HELZ, SPG11, ALMS1, GAPVD1, ZNF236, DYNC2H1, DDHD1, HECTD1, UBR5,
TOR1AIP2, ATAD2B, PCDHGB8P, SBNO1, SETX, MDN1, PRDM5, CLOCK, DMXL1, RIF1, WDFY3, RLIM, DST, TOGARAM1, TRPM7, TRIP12, BDP1, INVS, VPS13D, RALGAPA1P1, POFUT3, ANKRD17, PUS7L, CHD9, APLF,
SRD5A1, SMG1P3, CCDC169, RANBP2, KLHL11, KIF1B, FAT1, RBM15, TIGD1, HERC1, MACF1, PCDHGA8, DNM1P47, RP11-454F8.2, ASH1L, AFF4, N4BP2, CDK12, BORCS5, UBR4, SYDE2, DIP2B, VTI1A, NOTCH2NLA, UTP20,
RELL1, HUWE1, CHP2, ZNF805, RP11-9J18.1, ARFGEF1, ZNF460, TET1, KIAA0586, CCDC7, DDX18P1, ZNF808, KMT2C, FNDC3B, NOTCH2, BTBD7, BRWD1, BTBD18, TAS2R19, VPS13C, ZNF800, PCNX1, PRKCE, ADAM32, ZNF442,
ZNF644, REV3L, TAS2R30, ZBTB37, INSYN2A, ZFYVE26, RP11-453N18.1, DYNC1H1, ZNF587B, NBAS, APC, SMG1, VPS13B, PSMD10P1, TCF20, ARHGAP5, SLC22A25, CFL1P1, ZDBF2, PRDX3P4, MBD5, ATM, RP11-216N14.7, SHPRH, LMTK2,
BLTP1, FAT4, GIGYF2, BNC2, GOLGA3, RP11-288K12.1, ZNF451, ZC3H12C, TRIP11, CHD6, ZNF782, DOCK7, MTAP, ARFGEF2, TEX35, CAMSAP2, ZNF480, CYP20A1, ZNF91, AC096949.1, HOOK3, PHF3, FAM151B, RALGAPA1, PCDHGB9P,
PDE12, SMG1P5, NPAT, RAD51B, RP1-76C18.1, RIMKLBP2, TRRAP, TAS2R31, TAS2R13, REST, PPP2R3A, ZNF292, TULP4, LIG3, USP45, LHFPL5, VPS13A, DHX8, ZNF264, USF3, ZNF8, RP11-646I6.3, SPICE1, EFCAB5, TUT4,
ZNF233, HERC2, ICE1, PRKDC, HSPD1P11, OSBPL10, QSER1, AK3P5, MKRN5P, TNKS, MYCBP2, TMEM33, PHACTR2, SLC60A2, TRAF6, RP11-749H20.3, DNAJC16, GPATCH2L, AC092881.1, FCRL5, SMG1P1, VCPIP1, ZNF141, PCNX4, TASOR2,
TUT7, RANBP17, RP11-767L7.1, ZNF708, RP11-536C10.3, ERVW-1, RP11-484L7.2, SPATA31G1, RNF213, VIRMA, TMEM14EP, TPH2, RP11-397P13.6, RP11-631M21.7, UBE3A, GDAP2, STK3, RP11-176H8.1, DNAJC13, PLEKHA5, RIMBP3C, TAS2R64P, UBE2CP1, TRIO, RP11-386I23.1,
MIB1, ATP1B1P1, UBE3D, RAPGEF6, BRAF, ABCA1, ZNF417, SRFBP1, RP11-393I2.2, FBXO15, CRYBG3, TEX10, RP11-589M4.4, FBXL4, TECRL, CBX5, FER, MCM9, IGFL4, ZNF516, RP11-578F21.1, AVL9, ZNF106, CNOT1, NUFIP2,
ALG11, FOXK1, EPG5, SRP72P2, ZNF654, LPP, DDX18P5, ZNF250, PGBD2, RBM12B, BLTP3B, RP11-15J10.8, RP4-814D15.1, ZNF772, CC2D2A, ATP7A, SRMP2, MFSD1P1, TP53BP1, ANKRD26, CHRM5, NRDE2, TRAPPC3L, ADGB, AKAP9,
PLCG2, XRN1, PTPN14, ZNF609, THADA, B3GALNT2, FBXL2, PHLPP2, SPATA1, MEGF11, CSTPP1, ZNF555, TMED8, UBR1, MGA, EXOSC6, XRCC2, SCART1, SERPINA10, EXOC8, GVQW1, CCDC171, DENND4C, RP11-420K10.1, TATDN2P2
